Organism: Mus musculus
Source: miEAA, miRTarBase mature

microRNAs (3):
- mmu-miR-5116
- mmu-miR-129-5p
- mmu-miR-466l-3p

microRNA set: Ccdc71
